Organism: Homo sapiens
Source: Human Protein Atlas

Genes (519):
MAPRE1, ARMH3, PLD1, DUSP6, CNOT8, MIEN1, RNF14, MED29, IDH3G, C11orf21, PSMD10, RNF25, PIGV, EIF1, BIRC2, PPP1R10, TBCCD1, PDE6D, KLHL12, MMAA, S1PR2, HIF1AN, RFC2, CSNK1A1, MYL12B,
COPS9, SUMO1, PEF1, RPS6KC1, BLZF1, TBCC, JAGN1, HSPE1-MOB4, SNX16, NSMAF, CARD6, COPS6, TPST2, FOXN3, NECAP1, E2F2, ACAD8, ENSG00000272772, SFXN3, PLAA, ARL8B, GOSR1, CCZ1B, SLC35E1, MAP1LC3B,
TBC1D23, SSH3, UPP1, DFFB, VPS26A, ASTE1, ATP6V1E1, ADAM17, XRCC3, PTP4A2, C21orf91, DHX8, CRBN, ITGB1BP1, BZW1, MAX, FAM124B, XRCC5, CALCOCO1, METRNL, ZNF155, HMGXB4, CCNH, NAPB, ARL6IP5,
TFIP11, SARAF, MTMR12, SURF4, PEX2, SNW1, PPP1R7, DUSP18, NLRP1, SLAIN2, DCAF11, ANXA1, TK2, IL15RA, EIF2B2, TAF12, ITFG1, DERL2, PSMD1, TMCO1, ZNF565, MAP3K5, MTRF1L, ZSWIM8, LPIN1,
YTHDF3, LRRC28, HDAC8, DNTTIP2, CCDC90B, SMG8, ARFGAP2, ACTG1, DDX19B, ARPC1A, JADE1, ATP6V1H, TRMT1L, SPECC1L, TOR1AIP1, C3AR1, BLOC1S3, CTR9, CDADC1, GOLGA5, PIM1, PIK3R4, PNPLA8, FAM161B, TANGO2,
RRAGA, GSTO1, TRAFD1, BABAM2, MFAP1, LPAR4, PPP1R12A, SPSB1, ARLN, DCTN3, RSAD2, EML2, GMCL1, RCSD1, PPP2R5A, PTTG1IP, RAB32, PLIN2, MEA1, CHMP4A, SLC46A3, AZI2, SAFB, SRSF10, POPDC2,
SPOP, OXR1, AAMDC, CERS5, NDUFS1, TRIP12, RANBP3, CIAO1, CYLD, COPS7A, CHP1, P2RX4, UBA7, LRRC57, DDX23, C14orf119, TCTA, M6PR, TSG101, RNFT1, CAB39L, FNBP1, ZNF410, UBE3B, VTA1,
SNX1, MICU2, ING4, NUDT19, PTPN12, SPIN4, TMEM9B, CDKN2AIP, SFXN1, INPP5K, FAM204A, MED4, RHBDD2, SMAP1, VAMP2, LY75-CD302, MALSU1, TOPBP1, AC007325.4, GPATCH1, ENSG00000256646, MTHFD2, C6orf62, PARP4, HAX1,
PRKAB1, ZNF639, SOCS2, UNC13D, PGPEP1, RAB37, VCPIP1, NHERF1, CERS2, PARPBP, LIMD2, ATP5PB, FBXO7, IMPACT, RNF168, MOSMO, ZC3H14, ABI1, DCPH1, SLC4A1AP, PSMF1, EEPD1, TTC19, TSPAN32, RABEPK,
RPP25L, C1orf174, AP1M2, SMAD1, CNOT2, SDHAF2, TSLIG1, PGD, PDCL, RNASE2, ANXA4, SAMSN1, EXD3, ZNF25, VPS29, GFM2, TTC33, YJU2B, SPESP1, PAG1, TXNDC9, GNG2, HMGB1, RNF20, LSM1,
PLPP6, LMBR1L, MTM1, ACVR1B, UBQLN1, SARNP, EIF4E2, MYLIP, FLI1, RUSC1, TGFBR1, SF3B6, FBXL3, COMMD2, ZNF44, PTGES, YWHAB, GTF2H1, NCAPH2, ARHGEF6, SEC23IP, EXOC1, ZNF394, PMPCA, PDHA1,
RBSN, PMAIP1, H2AX, ZNF224, PDCD10, TRIP4, ZSCAN2, VPS72, MKRN2, SRSF4, VDAC2, IER5, NFRKB, PRDM4, ARHGDIB, RHEB, CCDC82, SRI, UBE4A, EMC3, SP2, TMEM191B, UBA3, RAB27A, PI4KB,
YY1AP1, ERP27, EMP3, WASHC2C, CTBP2, PPP2R3C, STAU2, AP5M1, GPKOW, MACIR, DEDD, RAB6A, CWC22, IMPA1, NBR1, COA3, ZNF879, MAF, SGPP1, CRNKL1, SNX12, VPS37A, KLHL9, MBOAT1, TRPV2,
RASSF5, ZCCHC17, TOB1, DCTN5, WDR11, ETNK1, TIPRL, RIC8B, ZFR, BTBD10, HMGCL, DYRK2, ATP2C1, FBXO28, OTUB1, DNAJB6, VAMP7, LGALS8, UGP2, CD300A, ENSG00000263620, SUGP1, LOC730098, PCNP, JKAMP,
GDAP2, SLC30A1, ULK4, ZSCAN32, ZNF274, SUCLG1, MICB, SMUG1, CBLL1, PIP4K2C, PDCD1LG2, TES, HAT1, PIGH, BPGM, MAGED2, HPGD, RNF10, PIGG, MORC3, PRPF39, RNASEL, VCP, MEAK7, GSR,
PSMD6, ZNF613, CENPU, CDC14B, HMGB2, TMBIM1, SEC24A, AAGAB, TFG, LIMS1, MED6, CASP3, TMED5, SNRNP35, ELMO2, ISG20L2, TBK1, UBE2F, CD59, DLD, UFD1, CPEB3, TBPL1, VPS54, CNBD2,
VTI1B, MCOLN1, IP6K2, RIC8A, MANBA, CD84, PIGA, PAFAH1B2, TMEM50A, TMEM184C, ATP6V0E1, LTN1, MAP4K5, PALLD, COMMD8, TAX1BP1, TMOD3, SARS1, C6orf89, EIF4H, VMA12, COMMD3-BMI1, PLGRKT, PIH1D1, TRAPPC3,
CCDC159, BROX, DDX5, METTL14, EMC4, SH3BGRL, SPATA33, CNPY4, BECN1, PDE6G, BRCC3, CKAP4, FASTKD5, CHST11, TSNAX, PHTF2, GNL3L, TRAF6, PDZD8, ARMC8, SMC4, PI4K2B, PIGBOS1, RMP24, COPS5,
CACUL1, CEP120, HK3, SAR1B, TAOK3, TPM1, DCP1A, FNTB, ARAF, SRPK1, SNX20, MAT2B, MR1, TMEM60, GBF1, KIF21B, ZNF185, ZNF655, EPB41, EIF3A, RBM4B, ZNF691, SEC23A, SEL1L, CCNDBP1,
USP33, ENTPD4, BAG4, ZNF622, PSMC2, VPS39, SUPT7L, B3GAT3, ADGRV1, TAP1, CFDP1, POLI, SNX14, DDX59, ABT1, NVL, NAT1, MINDY3, ABHD3, TOR1A, CASP7, RER1, PLPBP, KCMF1, STAMBP,
TVP23B, GALNT4, ADD3, PIN4, ZC3H7A, BRPF3, OSBPL3, ZNF143, GABRP, ZNF611, STYXL1, PSMB9, ATXN7, ERVK3-1, ANKRD27, ENSG00000256591, FXR1, CDC34, PRC1

Gene class: Blood expression cluster 42: Non-specific - Vesicular transport
